Set: Vincristine
Species: Homo sapiens
Database: Harmonizome dataset DrugBank Drug Targets
Description: A vinca alkaloid that has formula C46H56N4O10. (Chemical Entities of Biological Interest Ontology, CHEBI_28445)
Link: http://www.drugbank.ca/drugs/DB00541
Set type: drug
Association: protein-drug associations by manual literature curation
Measurement: association by literature curation

Genes (13):
ABCB1, ABCB11, ABCC1, ABCC10, ABCC2, ABCC3, ABCG2, CYP3A5, CYP3A7, RALBP1, SLC22A3, TUBA4A, TUBB
